Organism: Homo sapiens
Source: MSigDB 2026.2.Hs, GO biological process

Members (8):
- ABCC8 (ATP binding cassette subfamily C member 8)
- ANGPT1 (angiopoietin 1)
- OCLN (occludin)
- SH3GL2 (SH3 domain containing GRB2 like 2, endophilin A1)
- TJP1 (tight junction protein 1)
- TJP2 (tight junction protein 2)
- TJP3 (tight junction protein 3)
- VEGFA (vascular endothelial growth factor A)

Gene list: GOBP_REGULATION_OF_BLOOD_BRAIN_BARRIER_PERMEABILITY
regulation of blood-brain barrier permeability
Exact source: GO:1905603
